# lymphocyte, uterus

Organism: Homo sapiens
Source: Human Reference Atlas ASCT+B tables
Organ: uterus
References: https://doi.org/10.1101/2021.01.02.425073

Gene markers (2):
- NCAM1 (neural cell adhesion molecule 1)
- PTPRC (protein tyrosine phosphatase receptor type C)

Located in: stratum basalis
